# PMC7299312-pgen.1008601.s013.xlsx-Endo IV Down All treatments-Unnamed 7

Organism: Homo sapiens
Source: Enrichr library Rummagene signatures
Set type: gene sets mined from supplementary tables of open-access papers
Resource: https://rummagene.com/

Labelled down (14):
RASGRF2, ETV5, AMIGO2, NCKAP5, FJX1, PLK2, TGFBI, KRT19, TENM4, SFRP1, PPP1R3C, ENC1, ETV1, KCNA3

Study: PMC7299312
